aspartic-type endopeptidase activity
Candida parapsilosis CDC317, Gene Ontology annotations

Catalysis of the hydrolysis of internal, alpha-peptide bonds in a polypeptide chain by a mechanism in which a water molecule bound by the side chains of aspartic residues at the active center acts as a nucleophile.

Identifier: GO:0004190
Synonyms: aspartic endopeptidase activity
Parent terms: is a endopeptidase activity; is a aspartic-type peptidase activity
Aspect: molecular function
Evidence codes: IDA direct assay; IEA electronic annotation

Genes annotated directly (2):
- SAPP1: enables, IDA PMID:19166319; IEA
- SAPP2: enables, IDA PMID:17042751; IDA PMID:19166319; IEA

Genes annotated directly: enables, IEA (18):
APR1 CPAR2_100750 CPAR2_102400 CPAR2_102430 CPAR2_102590 CPAR2_102600 CPAR2_302640 CPAR2_602730 CPAR2_701870 CPAR2_701880 CPAR2_701890 CPAR2_702040 CPAR2_805340 SAP10 SAP7 SAP91 SAP92 SAPP3
